microRNA set: SOCS6
Species: Homo sapiens
Database: miEAA, NPInter mature

microRNAs (54):
- hsa-miR-3666
- hsa-miR-154-3p
- hsa-miR-516b-3p
- hsa-miR-1237-3p
- hsa-miR-520h
- hsa-miR-584-5p
- hsa-miR-526b-3p
- hsa-miR-20a-3p
- hsa-miR-548d-3p
- hsa-miR-520g-3p
- hsa-miR-20b-3p
- hsa-miR-483-3p
- hsa-miR-628-3p
- hsa-miR-216b-5p
- hsa-miR-17-3p
- hsa-miR-4289
- hsa-miR-30b-3p
- hsa-miR-130a-3p
- hsa-miR-1228-3p
- hsa-miR-130b-3p
- hsa-miR-548b-3p
- hsa-miR-758-3p
- hsa-miR-519d-3p
- hsa-miR-93-3p
- hsa-miR-23a-3p
- hsa-miR-30a-3p
- hsa-miR-106a-3p
- hsa-miR-30e-3p
- hsa-miR-30c-1-3p
- hsa-miR-211-5p
- hsa-miR-3200-3p
- hsa-miR-561-3p
- hsa-miR-657
- hsa-miR-30d-3p
- hsa-miR-301a-3p
- hsa-miR-186-3p
- hsa-miR-3133
- hsa-miR-590-3p
- hsa-miR-4295
- hsa-miR-454-3p
- hsa-miR-545-3p
- hsa-miR-29a-3p
- hsa-miR-2116-3p
- hsa-miR-3173-3p
- hsa-miR-3127-5p
- hsa-miR-106b-3p
- hsa-miR-301b-3p
- hsa-miR-544a
- hsa-miR-548p
- hsa-miR-548g-3p
- hsa-miR-204-5p
- hsa-miR-494-3p
- hsa-miR-23b-3p
- hsa-miR-617
